Set: Congenital cardiovascular shunt
Species: Homo sapiens
Database: Enrichr library Rare Diseases GeneRIF Gene Lists
Set type: genes associated with a disease
Resource: https://www.ncbi.nlm.nih.gov/gene/about-generif

Genes (9):
ACTC1, EDN1, ENG, HIF1A, IL6, MYH7, MYL4, NPPB, TNNI3
